Organism: Homo sapiens
Source: Harmonizome dataset DisGeNET Gene-Disease Associations
Set type: disease
Association: gene-disease associations curated from genetic association studies
Measurement: genetic association by data aggregation from genome-wide association and other genetic association studies

Genes (17):
SMN1, GRAP2, AIMP2, ALPI, SMN2, MAPK14, OCLN, CRK, ALPP, MAPK1, SFTPB, RNF19A, POLDIP2, AHSA1, IAPP, MAGT1, CD47

Gene set: Intra-Abdominal Hypertension
Link: https://www.disgenet.org/browser/0/1/0/C2242710
